Organism: Homo sapiens
Source: miEAA, GO Annotations mature

microRNAs (1):
hsa-miR-30e-5p

microRNA set: regulation of adenylate cyclase-inhibiting adrenergic receptor signaling pathway involved in heart process (GO:0140193)
